Organism: Homo sapiens
Source: Harmonizome dataset Pathway Commons Protein-Protein Interactions
Set type: interacting protein
Association: protein-protein associations from low-throughput or high-throughput protein-protein interaction data
Measurement: association by data aggregation

Genes (653):
AARS1 ABCD1 ACAD11 ACLY ACOT8 ACTA2 ACTB ACTG1 ACTG2 ACTN1 ACTN2 ACTN4 ACTR3 ADK ADORA2A AFG3L2 AGPAT5 AHCY AIMP1 AKAP9 ALAD ALDH18A1 ALDH1L2 ALDH2 ANAPC5
ANKFY1 ANKRD18A AP1B1 AP2A1 AP2B1 AP3B1 APEH ARHGAP4 ARHGEF2 ARHGEF7 ARPC2 ASB2 ATAD1 ATAD3A ATAD3C ATG2A ATG7 ATL3 ATP1A1 ATP1A2 ATP1A3 ATP1A4 ATP2A1 ATP2A2 ATP2A3
ATP2B1 ATP2B2 ATP2B3 ATP2B4 ATP4A ATP5F1A ATP5F1B ATP6V1A ATP6V1B2 ATP6V1H ATXN10 BABAM2 BAG6 BANK1 BICD1 BRD8 BUB3 BZW2 CACNA1A CACNA1B CACNA1C CACNA1D CACNA1E CACNA1S CACNA2D2
CACNA2D3 CACNB1 CACNB2 CACNB3 CACNB4 CACNG2 CACNG4 CALM1 CAMK2D CAND1 CANX CAP1 CAPN2 CAPZA1 CARD9 CARS1 CAT CATSPER1 CATSPER2 CATSPER3 CATSPER4 CATSPERB CATSPERD CATSPERG CBL
CCAR1 CCDC106 CCT2 CCT3 CCT5 CCT6A CCT7 CCT8 CDC16 CDC37 CDC5L CEP250 CGN CHI3L1 CHM CKAP4 CLASP2 CLCF1 CLGN CLIC2 CLTC CNGA1 CNGB1 CNN1 CNOT10
CNOT11 CNOT3 COLGALT1 COPA COPB1 COPB2 COPE COPG1 COPG2 CORO7 CPSF6 CPT1A CSDE1 CSE1L CSTF3 CTNNB1 CTPS1 CTPS2 CTTN CUL4A CUL4B CWC15 CWC27 CYFIP1 CYFIP2
CYRIA CYRIB DARS1 DCTN2 DDB1 DDOST DDX39A DDX3X DDX41 DDX50 DES DHCR24 DHCR7 DHX15 DHX9 DLGAP4 DLST DNAJA1 DNAJA2 DNAJC9 DNM1 DNM1L DNM2 DNM3 DNTTIP1
DOCK8 DPYSL2 DYNC1I2 DYNC1LI2 EDC4 EEF1A2 EEF1D EEF1G EEF2 EFTUD2 EIF3B EIF3D EIF3F EIF3H EIF4A1 EIF4A2 EIF4G1 EIF4G3 ELMO2 EPB41L5 ERGIC3 ERLIN1 ERLIN2 ESR1 ESR2
ESYT1 ESYT2 EXOC5 FAF2 FAM120A FAR1 FASN FBP1 FDFT1 FIP1L1 FKBP1B FKBP8 FLG FLNB FLNC FMR1 FTSJ3 GALK1 GARS1 GART GFAP GFPT1 GFPT2 GIGYF1 GMPS
GNA12 GNA13 GNAI2 GNAI3 GNAL GNAO1 GNAS GNAT3 GNB3 GNL2 GNL3 GOLGA3 GOLGA4 GRK2 GRK3 GSN GSPT1 GTF3C1 GTF3C4 GTF3C5 GTPBP4 H1-0 H1-2 H1-3 H1-6
H2AC13 H2AX H2BC5 H4C6 HADHA HADHB HARS1 HAT1 HCFC1 HCFC2 HEATR3 HEATR4 HNRNPA2B1 HNRNPC HNRNPD HNRNPH1 HNRNPM HNRNPR HP1BP3 HR HSP90AA1 HSP90AA2P HSP90AA4P HSP90AB1 HSP90AB2P
HSP90AB4P HSP90B1 HSPA6 HSPA8 HSPA9 HSPD1 HTATSF1 HTR3A HTR3B HTR3C HTR3D IARS1 IDH1 IDH2 IKBIP IKBKB IKBKG ILKAP IMMT IMPDH2 IPO5 IPO7 IPO8 IPO9 ITGB2
ITPR1 ITPR2 ITPR3 KARS1 KATNAL2 KCTD12 KHDRBS1 KHSRP KIF5A KIF5B KIF5C KLC1 KPNB1 KRI1 KRT17 KRT18 KRT8 KTN1 LAD1 LANCL1 LARP1 LARS1 LAS1L LCP1 LMAN2
LMNA LONP1 LPCAT1 LPCAT2 LRPPRC LRRC1 LRRC59 LRRC8C LYAR M6PR MAPK1 MARS1 MCM2 MCM4 MCM6 MCOLN1 MCOLN2 MCOLN3 MED1 MED12 MED13 MED14 MED16 MED17 MED23
MED24 MED27 MED4 MIDEAS MOGS MRPL44 MRPL45 MRPS15 MRPS2 MRPS21 MRPS22 MRPS27 MRPS31 MRPS5 MRPS9 MSH2 MTA2 MYBBP1A MYH11 MYH13 MYH2 MYH3 MYH7 MYH9 MYL12A
MYL3 MYL6 MYLK2 MYO1C MYO1E MYO1F MYO3B MYPN NAT10 NBPF8 NCAPG NCBP1 NCKAP1L NCOA3 NCSTN NDUFS1 NEK9 NIBAN1 NOMO1 NONO NOP56 NPM1 NRAP NRDC NRIP1
NSF NUCLEOLIN NUP205 OGDH OGDHL OLA1 OPLAH ORAI1 OTULINL P2RX1 PABPC1 PABPC1L PABPC3 PABPC4 PABPC5 PAICS PBRM1 PCBP1 PCBP2 PDCD6IP PDHA1 PDHB PDIA6 PELP1 PES1
PFKL PFKP PHGDH PIK3R4 PKP3 PLAA PLIN3 PLOD1 PLS1 PLS3 POLD1 PPA2 PPP1CA PPP1CB PPP1CC PPP2CB PPP2R2A PPT1 PRDX3 PRDX4 PREPL PRKACA PRKACB PRKAG1 PRKCD
PRKDC PRKRA PRMT1 PRMT5 PROSER2 PRPF31 PRPH PRR4 PRRC2C PSMC3 PSMC4 PSMC5 PSMC6 PSMD1 PSMD11 PSMD12 PSMD13 PSMD14 PSMD2 PSMD3 PSMD6 PSMD7 PTCD3 PTK2B QARS
RACK1 RALY RARS1 RBBP4 RBM10 RBM14 RBM25 RBM43 RBM47 RBMXL2 RMDN3 RNH1 RNPEP RPF2 RPL13AP3 RPL17 RPL18A RPL23 RPL23A RPL29 RPL32 RPL36 RPL36AL RPL3L RPL7
RPL7A RPLP0 RPS11 RPS13 RPS16 RPS18 RPS24 RPS25 RPS26 RPS27L RPS3 RPS4X RPS4Y1 RPS6 RPS6KA1 RPS6KA2 RPS6KA3 RPS7 RPS9 RRBP1 RRM1 RRP12 RTCB RYR1 RYR2
RYR3 SART3 SCAMP3 SCCPDH SCFD2 SCN1A SCYL1 SDHA SEC23B SEC63 SERBP1 SERPINB8 SERPINH1 SF3A1 SF3B3 SFXN3 SH3BP1 SIN3A SIPA1L2 SLC1A5 SLC25A12 SLC25A13 SLC25A24 SLC3A2 SLC7A5
SLC7A6 SMARCA5 SMARCB1 SMARCC2 SMC1A SMN2 SMTN SND1 SPRR1B SQOR SRI SRPRA SRSF2 SRSF5 SSR1 STAT3 STIM1 STXBP2 SUN2 SURF4 SYNCRIP SYNGAP1 TAF15 TARS1 TCOF1
TECR TEX10 TGIF2LY THOC6 TIMM50 TMPO TNPO1 TNPO2 TOGARAM1 TPCN1 TPCN2 TPM1 TPP1 TRAP1 TRDN TRIM24 TRIM28 TRIP13 TRPA1 TRPC1 TRPC3 TRPC4 TRPC4AP TRPC5 TRPC6
TRPC7 TRPM1 TRPM2 TRPM3 TRPM6 TRPM7 TRPM8 TRPV1 TRPV2 TRPV3 TRPV4 TRPV5 TRPV6 TSC2 TTN TUBAL3 TUBB1 TUBB2A TUBB3 TUBB4A TUBB8 TUFM UBA1 UBA7 UBC
UBE3C UQCRC2 USP15 USP42 VARS1 VASP VCP VDAC2 VIM VPS35 WASHC5 WDR18 WDR62 WDR77 XPO1 XPO4 XPO7 XPOT XRCC4 XRCC5 XRCC6 YWHAE YWHAG YWHAH YWHAQ
YWHAZ ZMPSTE24 ZWILCH

Set: ACTN3
actinin, alpha 3 (gene/pseudogene). This gene encodes a member of the alpha-actin binding protein gene family. The encoded protein is primarily expressed in skeletal muscle and functions as a structural component of sarcomeric Z line. This protein is involved in crosslinking actin containing thin filaments. An allelic polymorphism in this gene results in both coding and non-coding variants; the reference genome represents the coding allele. The non-functional allele of this gene is associated with elite athlete status. [provided by RefSeq, Feb 2014] (NCBI Entrez Gene Database, 89)
Link: http://www.ncbi.nlm.nih.gov/gene/89
